MP:0002622 abnormal cochlear hair cell morphology
Mus musculus, Enrichr library MGI Mammalian Phenotype 2017

Set type: genes associated with a phenotype

Genes (29):
- Casp3 (caspase 3)
- Cdh23 (cadherin related 23 (otocadherin))
- Ednrb (endothelin receptor type B)
- Eps8l2 (EPS8-like 2)
- Espn (espin)
- Fbxo2 (F-box protein 2)
- Fgf20 (fibroblast growth factor 20)
- Fgfr1 (fibroblast growth factor receptor 1)
- Fgfr3 (fibroblast growth factor receptor 3)
- Gfi1 (growth factor independent 1 transcription repressor)
- Gpsm2 (G-protein signalling modulator 2 (AGS3-like, C. elegans))
- Ildr1 (immunoglobulin-like domain containing receptor 1)
- Insc (INSC spindle orientation adaptor protein)
- Jag1 (jagged 1)
- Lama2 (laminin, alpha 2)
- Mcoln3 (mucolipin 3)
- Mitf (melanogenesis associated transcription factor)
- Mks1 (MKS transition zone complex subunit 1)
- Myo15a (myosin XVA)
- Myo7a (myosin VIIA)
- Pax8 (paired box 8)
- Pcdh15 (protocadherin 15)
- Ror2 (receptor tyrosine kinase-like orphan receptor 2)
- Ror1 (receptor tyrosine kinase-like orphan receptor 1)
- Slitrk6 (SLIT and NTRK-like family, member 6)
- Sox2 (SRY (sex determining region Y)-box 2)
- Ush1c (USH1 protein network component harmonin)
- Vangl2 (VANGL planar cell polarity 2)
- Wdpcp (WD repeat containing planar cell polarity effector)
